Organism: Homo sapiens
Source: Enrichr library Virus-Host PPI P-HIPSTer 2020
Set type: human proteins that interact, or are predicted to interact, with a virus or viral protein
Resource: http://phipster.org/

Genes (34):
ICAM1, YWHAH, VARS1, STAT3, APP, SUMO2, ELAVL1, NPM1, TRIB3, VCAM1, YWHAB, YWHAQ, YWHAG, STAT1, SQSTM1, CD8A, FN1, YWHAZ, SRC, UBC, SFN, ATM, LILRB1, GRB2, BAG3,
YWHAE, SRPK2, PFAS, GSK3B, CDK2, CUL1, EP300, SUMO1, CSNK2A1

Gene set: Human rhinovirus A88 1D (VP1)
